microRNA set: regulation of cellular response to stress
Species: Mus musculus
Database: miEAA, miRPathDB GO Biological process mature

microRNAs (7):
- mmu-miR-142a-5p
- mmu-miR-206-3p
- mmu-miR-222-3p
- mmu-miR-33-5p
- mmu-miR-466b-5p
- mmu-miR-466c-5p
- mmu-miR-466o-5p
